carbohydrate derivative catabolic process
Gallus gallus, Gene Ontology annotations

The chemical reactions and pathways resulting in the breakdown of carbohydrate derivative.

Identifier: GO:1901136
Synonyms: carbohydrate derivative breakdown; carbohydrate derivative catabolism; carbohydrate derivative degradation
Parent terms: is a catabolic process; is a carbohydrate derivative metabolic process
Child terms with annotated genes: aminoglycan catabolic process (22); glycoprotein catabolic process (29); ribonucleotide catabolic process (47); glycolipid catabolic process (13); glycerol-3-phosphate catabolic process (3); amino sugar catabolic process (6); deoxyribose phosphate catabolic process (12); glycosyl compound catabolic process (15)
Aspect: biological process
Evidence codes: IEA electronic annotation

Genes annotated directly (1):
- IDS (iduronate 2-sulfatase): involved in, IEA

Further genes annotated to more specific terms (115):
- A0A8V0XQY2
- A0A8V0ZH27
- ADA (adenosine deaminase)
- ADAL (adenosine deaminase like)
- ADAMTS12 (ADAM metallopeptidase with thrombospondin type 1 motif 12)
- ADAMTS20 (ADAM metallopeptidase with thrombospondin type 1 motif 20)
- ADAMTS4 (ADAM metallopeptidase with thrombospondin type 1 motif 4)
- ADPGK (ADP dependent glucokinase)
- ALDH1A1 (aldehyde dehydrogenase 1 family member A1)
- ALDOA
- ALDOB (aldolase, fructose-bisphosphate B)
- ALDOC (aldolase, fructose-bisphosphate C)
- AMDHD2 (amidohydrolase domain containing 2)
- ARSB (arylsulfatase B)
- BPGM (bisphosphoglycerate mutase)
- CDA (cytidine deaminase)
- CECR1 (cat eye syndrome chromosome region, candidate 1)
- CEMIP (cell migration inducing hyaluronan binding protein)
- CEMIP2 (cell migration inducing hyaluronidase 2)
- CHIA (chitinase, acidic)
- CHIA-M31 (chitinase-M31, acidic)
- CTBS (chitobiase)
- DPYD (dihydropyrimidine dehydrogenase)
- DUT (deoxyuridine triphosphatase)
- EDEM2 (ER degradation enhancing alpha-mannosidase like protein 2)
- EDEM3 (ER degradation enhancing alpha-mannosidase like protein 3)
- ENO1 (enolase 1, (alpha))
- ENO2 (enolase 2)
- ENO3 (enolase 3 (beta, muscle))
- ENO4 (enolase family member 4)
- ENTPD4 (ectonucleoside triphosphate diphosphohydrolase 4)
- ENTPD5 (ectonucleoside triphosphate diphosphohydrolase 5)
- ENTPD6 (ectonucleoside triphosphate diphosphohydrolase 6)
- ENTPD7 (ectonucleoside triphosphate diphosphohydrolase 7)
- FBXO2 (F-box protein 2)
- FUCA1 (alpha-L-fucosidase 1)
- FUCA2 (alpha-L-fucosidase 2)
- GALC (galactosylceramidase)
- GAPDH (glyceraldehyde-3-phosphate dehydrogenase)
- GBA2 (glucosylceramidase beta 2)
- GCK (glucokinase)
- GLA (galactosidase alpha)
- GLB1 (galactosidase beta 1)
- GM2A (GM2 ganglioside activator)
- GNS (glucosamine (N-acetyl)-6-sulfatase)
- GPC1 (glypican 1)
- GPD1 (glycerol-3-phosphate dehydrogenase 1)
- GPD1L (glycerol-3-phosphate dehydrogenase 1 like)
- GPD1L2 (glycerol-3-phosphate dehydrogenase 1)
- GPI (glucose-6-phosphate isomerase)
- GUSB (glucuronidase beta)
- HEXA (hexosaminidase subunit alpha)
- HEXB (hexosaminidase subunit beta)
- HGSNAT (heparan-alpha-glucosaminide N-acetyltransferase)
- HINT1 (histidine triad nucleotide binding protein 1)
- HINTLA10 (HINT like A10)
- HK1 (hexokinase 1)
- HK2 (hexokinase 2)
- HK3 (hexokinase 3 (white cell))
- HKDC1 (hexokinase 2)
- HMMR (hyaluronan mediated motility receptor)
- HPRT1 (hypoxanthine phosphoribosyltransferase 1)
- HPSE (heparanase)
- HYAL1 (hyaluronoglucosaminidase 1)
- HYAL2 (hyaluronidase 2)
- HYAL3 (hyaluronoglucosaminidase 3)
- HYAL6 (hyaluronoglucosaminidase 6)
- IDUA (iduronidase, alpha-L-)
- ITPA (inosine triphosphatase)
- LOC107049673 (glucosylceramidase-like)
- LOC107050229 (glucosylceramidase-like)
- LOC418701
- LYG3 (lysozyme g3)
- LYG4 (lysozyme g4)
- LYVE1 (lymphatic vessel endothelial hyaluronan receptor 1)
- MAN2B2 (mannosidase alpha class 2B member 2)
- MANBA (mannosidase beta)
- NAGA (alpha-N-acetylgalactosaminidase)
- NAGLU (N-acetylglucosaminidase, alpha)
- NEU2 (neuraminidase 2)
- NEU3 (neuraminidase 3)
- NEU4 (sialidase 4)
- NGLY1 (N-glycanase 1)
- NPL (N-acetylneuraminate pyruvate lyase)
- NT5C1A (5'-nucleotidase, cytosolic IA)
- NT5C1B (5'-nucleotidase, cytosolic IB)
- NT5C2 (5'-nucleotidase, cytosolic II)
- NT5C3A (5'-nucleotidase, cytosolic IIIA)
- NT5DC4 (5'-nucleotidase domain containing 4)
- NT5E (5'-nucleotidase ecto)
- NT5M (5',3'-nucleotidase, mitochondrial)
- NUDT1 (nudix hydrolase 1)
- NUDT15 (nudix hydrolase 15)
- PDE9A (phosphodiesterase 9A)
- PFKFB2 (6-phosphofructo-2-kinase/fructose-2,6-biphosphatase 2)
- PFKL (phosphofructokinase, liver type)
- PFKM (phosphofructokinase, muscle)
- PFKP (phosphofructokinase, platelet)
- PGAM1 (phosphoglycerate mutase 1)
- PGK2 (phosphoglycerate kinase 2)
- PGLYRP2 (peptidoglycan recognition protein 2)
- PKLR (pyruvate kinase, liver and RBC)
- PNP (purine nucleoside phosphorylase)
- SAMHD1 (SAM and HD domain containing deoxynucleoside triphosphate triphosphohydrolase 1)
- SGSH (N-sulfoglucosamine sulfohydrolase)
- SPAM1 (sperm adhesion molecule 1)
- STAB2 (stabilin 2)
- STT3B (STT3B, catalytic subunit of the oligosaccharyltransferase complex)
- SULF1 (sulfatase 1)
- SULF2 (sulfatase 2)
- TPI1 (triosephosphate isomerase 1)
- UPB1 (beta-ureidopropionase 1)
- UPP1 (uridine phosphorylase 1)
- UPP2 (uridine phosphorylase 2)
- XDH (xanthine dehydrogenase)
